# B cell receptor apoptotic signaling pathway

Organism: Canis lupus familiaris
Source: Gene Ontology annotations
Aspect: biological process
Evidence codes: IEA electronic annotation

An extrinsic apoptotic signaling pathway initiated by the cross-linking of an antigen receptor on a B cell.

Genes annotated directly (1):
- NFKBIZ (NFKB inhibitor zeta): involved in, IEA

Identifier: GO:1990117
Synonyms: B cell receptor extrinsic apoptotic signaling pathway
Parent terms: is a B cell receptor signaling pathway; is a extrinsic apoptotic signaling pathway; part of B cell apoptotic process
